GO term: cervix development
Species: Rattus norvegicus
Database: Gene Ontology annotations
Description: The reproductive developmental process whose specific outcome is the progression of the cervix over time, from its formation to the mature structure.
Identifier: GO:0060067
Parent terms: is a reproductive structure development; is a animal gross anatomical part developmental process
Aspect: biological process
Evidence codes: IEA electronic annotation; ISO sequence orthology; ISS sequence or structural similarity

Genes annotated directly (2):
- Lhx1 (LIM homeobox 1): involved in, ISS; IEA; ISO
- Wnt5a (Wnt family member 5A): acts upstream of or within, ISO
